Joubert syndrome 31
Danio rerio, Alliance of Genome Resources disease annotations

A Joubert syndrome that has material basis in homozygous or compound heterozygous mutation in the CEP120 gene on chromosome 5q23.

Identifier: DOID:0080277
Synonyms: JBTS31
Parent terms: is a Joubert syndrome
Evidence codes: IEA electronic annotation

Associated genes (1):
- cep120 (centrosomal protein 120): implicated via orthology, IEA based on CEP120 (Hsa)
